# ZNF444 (zinc finger protein 444)

Organism: Homo sapiens
Source: ChEA3 tissue library, colon
Content: genes co-expressed with the factor in samples of this tissue

Co-expressed genes (300):
SHARPIN CLASRP HDAC10 FASTK WASH6P CDK10 IDUA VPS28 DMAP1 TAFAZZIN RHOT2 INO80E TBC1D17 IRF3 QTRT1 HEXD YJU2B D2HGDH ATG4B ZFTRAF1 SELENOO C1orf159 CCS WASH7P REX1BD
PTOV1 SLC33A2 KIF12 LRRC75B ZNF692 AP1G2 SNRNP70 EGFL8 POLL PLA2G4B WDR13 SH2B1 GGA1 PHKG2 ZNF865 AL513523.1 AL513523.2 FAM193B INTS11 ARRDC1 LAMTOR4 UPK3BL1 SH3GLB2 NSUN5P2 GSDMD
GLI4 PIH1D1 RAD9A WASH2P FBXL15 NAPRT TMEM259 CFAP410 IL11RA MIB2 POLM COQ8B FHIP2B CDK5RAP3 PCIF1 SYMPK PILRB ARL16 CCHCR1 MAN2C1 NME3 FAM156B EPN1 NOXA1 PGLS
PRR14 EGLN2 PNKP RP4-583P15.15 TNFRSF25 ECHDC2 CAPN10 MYL5 FAM229A ZNF513 TBC1D10B CRACR2B SLC35H1 RP11-793H13.10 NT5C PIDD1 RFNG GPAA1 TSC2 MED15 AP5Z1 VPS9D1 ZNF76 TBC1D3L RASSF7
ANKS3 ROGDI ARL6IP4 PPP1R37 FCSK HACL2 HIP1R SPRN ADCK5 FO538757.1 COQ4 PNPLA2 RFXANK MZF1 YJEFN3 PPP1R12C STARD3 INAFM1 LY6G5B FBRS CYP2D7 KIFC2 NDUFS8 FBRSL1 TAF1C
ITFG2 MUTYH ARFRP1 ALDH16A1 TOP3B PIGQ DNAJC4 DENND6B ZNF688 RCN3 NPEPL1 SCRN2 TEPSIN MAPK8IP3 ARFGAP1 ANO9 AC012314.1 AC012314.2 AC012314.3 AC012314.4 AC012314.5 AC012314.6 COMTD1 FZR1 SCAND1
KCTD13 ATP5F1D ZNF524 PCED1A EXD3 CXXC1 SLC49A3 TMEM86B MSH5-SAPCD1 UCKL1 PPP1R35 CPT1B SDR39U1 TSNARE1 FAM3A CRTC2 MAMDC4 LUC7L ANKZF1 TTLL3 MAP3K11 AURKAIP1 PAXX IKBKG CTD-2369P2.12
TSR3 CHKB CSAD PPP1R16A BIN1 GIGYF1 SLC27A3 NUDT22 ALKBH7 STK11IP RAB40C RNF126 TJAP1 LMF2 MVB12A NEIL1 TMEM205 ZMIZ2 CC2D1A HYI DCST2 MZT2A TNFRSF14 EXOC3L4 PEX6
ZNF358 ZNF276 CTD-2192J16.22 PLA2G6 ACAP3 HSF1 POMT1 OGFOD2 CRTC1 MBD6 EME2 CTDSP1 RP11-949J7.8 SPATA20 DCAF15 TEX264 HSF4 RP11-231C14.4 NADSYN1 MCRIP2 BICRA CDK18 CHKB-CPT1B PPIL2 ZACN
GUK1 TLE5 MICAL1 AMDHD2 ACADVL STK25 SORBS3 SCNN1D PRKD2 RNPEPL1 BAX MMP24OS CENPT ULK3 CEMP1 AKAP8L PMM1 HPS1 CRYGS MOB2 ZBTB48 LZTR1 CUTA GGT7 MRPL41
PRR12 ENGASE MZT2B CSNK1D FAAP20 RUSF1 FBXW5 REXO1 ANAPC2 NCLN MAP2K7 IL17RC SGSM2 EML3 MPST FLYWCH1 CCDC107 RPS6KB2 MST1P2 SLC29A2 LENG8 HMG20B OSBPL7 ENKD1 HDAC5
CAPN12 MXD3 RAB4B SLC2A4RG SGSH SSBP4 CCDC24 CISD3 ADAMTS13 NDUFB7 TCF25 RAB17 TMEM8B TNK2 ABCB8 TMEM219 NUBP2 WDR45 CPSF1 PRKCSH SIGIRR ZNF784 HSPBP1 LCN12 ATP13A1
